Pathway: doxorubicin response pathway
Species: Homo sapiens
Database: Rat Genome Database Pathway Ontology annotations
Description: A pathway triggered by administration of doxorubicin, a widely used chemotherapeutic agent. The cytotoxicity of doxorubicin is primarily manifested in its cardiotoxic effect that can lead to heart failure, Possible causes are reactive oxygen species (ROS), impaired iron homeostasis and mitochondrial dysfunction.
Identifier: PW:0001802
Parent terms: is a toxin and toxicant response pathway
Evidence codes: TAS traceable author statement

Genes annotated directly (3):
- IREB2 (iron responsive element binding protein 2): TAS PMID:15883202; TAS PMID:24616701
- TOP2B (DNA topoisomerase II beta): TAS PMID:24361676; TAS PMID:25895646
- ACO1 (aconitase 1): TAS PMID:15883202; TAS PMID:24616701
